# hsa-miR-423-3p (part 2 of 2)

Organism: Homo sapiens
Source: DIANA-TarBase v9

Targets supported by PAR-CLIP, continued:
PQBP1, NUFIP2, ZCCHC8, LRRC59, HERC3, EPM2AIP1, LAMA5, PLXNB2, PDCD11, TEKT5, CCNL2, SLC32A1, DUSP7, ARHGEF1, EEF2K, HPS4, ARMC1, RHBDD3, SPAG9, TNK2, DCTPP1, FNTA, SGPL1, ZNF516, SMARCC2,
ZDHHC7, ZMYND15, KLF10, BLTP1, GRAMD4, MBD3, DGKZ, MIER3, EIF2AK4, PTK7, ZBED3, NRM, FYRD1, SIRPA, SLC26A2, DNAJC21, IRF2BP2, TRAPPC10, MRPS22, RECQL4, JADE2, ZNF319, IFITM3, KCNB1, TBC1D25,
KLHDC3, LZTS2, SMURF2, RARA, SHARPIN, LGALSL, NCOR2, U2AF2, TBC1D14, GNL1, CASP1, IP6K1, BCS1L, ISOC2, JMJD8, PTGES2, TFEB, RAB11FIP4, GARIN1A, GTF3C2, EPS8L1, AUTS2, LIMK1, GSKIP, ENSG00000270299,
ZNF3, CFL1, TMSB10, ISY1-RAB43, MBNL1, ABCF1, CTDSP1, SLC39A6, WDR74, PBRM1, DHX9, CTSZ, SPIRE2, TOR2A, SFN, NIFK, UBR5, KLHL11, NHLRC2, LUC7L3, VMP1, GPI, IQCE, TERF2IP, TENT2,
HS3ST1, WWC1, H3C8, ZXDA, MYO1C, S100A14, MORC3, PRKAB2, LRIF1, SLCO2A1, CDC42EP1, TBC1D16, ZNRF1, DDA1, FHIP1B, HTATSF1, FAF2, RPIA, GPR39, SNAPC2, RGS19, ARPC2, LRRC20, ARHGAP39, ESCO2,
FAM76A, TRIM8, NUP50, EIF5, KBTBD4, AFDN, CKAP2L, NDUFAB1, GPR176, SPTBN1, FRMD8, SRSF3, TWNK, MAPK1IP1L, SIK2, CLSPN, ZBTB7B, IER5L, TTC38, PCBD1, PSD4, C22orf46P, RRN3, TNFRSF17, IMPDH1,
SNX8, HELB, QSOX1, ARMH3, DENND1A, FBXL17, RALY, CACNA2D2, ETV3, ZC3H18, YTHDF2, ACTN4, GID8, BTBD3, ZNF148, DAZAP2, SPINT2, SERINC5, RPTOR, IFITM2, GLB1, ANKLE2, DROSHA, CIC, TGFBRAP1,
MAD2L1BP, CDH15, NOS1AP, MARS1, PMM2, WDR59, TPM2, SPINDOC, AUNIP, LYPD3, TRMT1, MYH11, OTUD5, ASCL1, QSOX2, NDRG1, RABGGTB, DTX1, KPNA6, CENPA, PIM2, RALBP1, HERPUD1, GABPB2, NDUFA8,
KHSRP, ZNF469, RNF31, PCNX3, PPIF, LTBP3, XPO5, EIF1AD, TUBA4A, ASAP1, SCYL1, PITX1, ATP5MJ, STAU1, PLXNA3, USP39, NOP9, SUSD6, OGDH, MLF2, CENPB, CXADR, GATAD2B, ZNF592, ZFX,
N4BP3, SUPT6H, MFHAS1, LLGL2, PRKAR1B, HMGXB3, CADM4, COA7, LGALS3BP, BRPF1, MEGF8, CUL1, PTDSS2, DHX37, CNTNAP1, UBE2E1, PDXK, RBM4, WNT3, TNFRSF1A, HDIP1, TOMM40L, EMC1, PGK1, CAPN15,
NF2, TTC39A, FDXR, METTL25B, COASY, BICRA, DAB2IP, SNN, ESYT1, HADH, PRKD2, EEPD1, MYO1B, ATP2A2, MTHFD2, LAMTOR2, MBD1, BTRC, CCND3, DCAF15, PLEKHM1, MPDU1, SLC25A38, GLCE, GET3,
MSI2, SLC25A44, RUNX1, PIAS4, ELK3, TMEM80, SNTB2, FTSJ1, TP63, KIF12, NKD1, SLC4A2, TULP3, STXBP2, CREB3L1, RIPK1, TUBB, DTD1, THUMPD1, GSR, TNS4, ERH, ADGRL1, CCDC124, ELFN1,
TMEM107, CNKSR2, LINGO1, CANX, ASB6, DNM2, P3H1, SMYD1, APH1A, CEP250, PUM2, ATAD2B, DMKN, XRN2, LMNB2, LIX1L, PINK1, PKP1, PSCA, PCDHGB2, E2F2, IL1B, ADGRE5, DUSP14, CDC42BPG,
CNOT8, FBRSL1, TRA2B, ZDHHC9, SMARCE1, CASP8AP2, TMCO6, TNFRSF21, PPL, ALKBH7, PTOV1, TOP1MT, RUSC2, CYLD, CLK3, SLC25A39, SIPA1L1, TTC28, PUS1, ARHGAP35, EMD, NRGN, FGFR1OP2, HMGA1, RBM4B,
ATXN7L2, TFCP2, ZNF136, SLC39A10, EIF5B, CALML3, DNAJC3, CRTC3, CNTROB, SMC5, CPSF1, GPC2, CABLES2, JAG2, UNG, IL2RB, SEC16A, GNA13, TMEM102, SHMT2, RELA, IFNLR1, LSS, MAPK8IP3, FBXO7,
CCDC66, P4HB, DNAJA2, SATB2, NSMCE4A, SH3RF3, CYTH3, PFDN1, PPP1R27, KCTD14, PLEKHB2, MCRS1, HSBP1, SND1, GPR37L1, CAPN2, SLC3A2, ELK1, DPH7, CCDC69, H2AC8, CNPY3, LDLRAP1, KLF13, SART1,
FAM53C, FLYWCH1, ZZZ3, PITPNM3, NOTCH4, CYP51A1, GDPD1, GATA3, DHRS7B, CEP97, STARD10, SP6, SPESP1, PTBP3, TM4SF1, GRK2, LAMP1, SLC60A2, MIER1, TSR2, CHERP, MAEA, M6PR, NBAS, RHBDF2,
E2F7, CUX1, ZNF649, NLE1, ADAM19, USP21, SORBS3, NUCLEOLIN, SEMA6B, ARFGEF2, PPP1CA, ZWINT, ZER1, MAP3K14, CIB1, PSMF1, TMUB1, KIAA2013, FRMPD1, POFUT3, SEC31A, ARHGAP32, INAFM1, TNFAIP2, SESN2,
RBM18, ZHX3, RAB11FIP5, R3HCC1, FAM89B, ALK, EIF4G2, SUB1, TRIB3, MRPL4, XRCC5, FIP1L1, DUOX1, RAB4A, ACACA, CNBP, MLXIP, VPS28, TFB2M, POLR3A, BEND3, ANKFY1, AGFG2, PRSS53, TEDC2,
PPIL2, PRDX3, GLIS2, MRPS16, NFIA, FAM43A, S100A16, ULK3, EDIL3, KRT80, NLGN2, AP3S2, TMCO1, TMEM39B, ZMYND8, YPEL3, SSBP4, SPINT1, TLE5, MECP2, DDX24, ZSWIM4, PNPLA2, ERCC2, UHRF1,
RBM39, MTMR4, TMED3, BLOC1S4, CDK10, VPS53, DNMT1, POLR2A, CYB561D2, IRS1, USP40, TOE1, RGL3, MAP2K3, LMAN2, VIRMA, GTF2E1, HMBS, NCOA4, ITPR3, TMEM106C, ZNF142, BCOR, LRFN4, FGF4,
EMP1, RPS14, BRAP, EIF4A3, CSNK1G1, FAM110C, MDC1, PAQR4, PRMT1, LDHB, NR2C2, PSMB7, CSK, RBM22, RPS7, PARP14, PRKRIP1, COQ9, UMPS, ANKRD33B, CRTC1, EFR3B, PCBP4, WASF1, LHX9,
LENEP, TXNRD2, RAD1, SHISAL1, ID3, CNOT12, MCM7, CASZ1, RMDN3, EHD2, FNTB, RPN1, NRDE2, IRF1, SS18L2, CAPZB, ADAM15, CYB561, PCF11, CCDC6, LRCH1, MARK3, CD74, ATXN2L, NUP98,
CNNM4, SEC23B, DDX21, PPP1R10, MTHFSD, ENAH, TIPARP, ZC3HAV1, POFUT1, UNC5A, JAG1, CARNS1, APLP1, ASB8, ZFHX3, USP5, DNMT3B, PPM1J, TUBGCP4, LRP5, CEP192, CDK2AP1, NAT14, SMARCB1, SF3B5,
BTN3A3, SPIN4, YARS2, CDCP1, MIDEAS, NAA15, RNF166, APBA3, MEGF6, ZMAT3, IGFBP2, IGFLR1, YY1, MFSD12, IL17RB, ERLIN1, PARP1, RPRD1A, MRE11, KCNH2, GSK3A, ZNF219, BDP1, TAF1C, GNPTAB,
ZNF525, PLXND1, H3C1, TNFRSF10D, ATXN7-1, ARID1B, SMG1, CNIH1, PAK6, USP54, TMEM50A, LCP1, HEATR6, USP15, TRAPPC9, MX2, OGT, SUDS3, DDX39A, TCHP, BAG2, MXD4, GLMP, CDK6, HNRNPUL2,
RAPGEF1, DUSP5, TUBG1, HSPG2, ARHGAP19, PSMC5, MAPRE1, COL6A1, NUMBL, CCDC86, FITM2, PSMG1, CSRNP2, FMNL1, PTPRU, TAF15, ARK2C, NUSAP1, EIF3I, SUPT7L, TPD52L2, IPO7, AFF1, PIM3, GM2A,
EPPK1, SYMPK, TUBA1A, NDUFAF6, NUPR1, COPA, MAN2A2, DPM2, CDH3, VPS26B, RCE1, USP22, MYO18A, SLC10A3, TRIM39, DMXL2, MRPL17, STK36, DCHS1, PPARD, OSMR, RDH13, RAB3IL1, TPM4, REEP2,
NONO, ELK4, DHX34, POP7, WDR18, CERS2, SRF, SMIM12, HDAC7, PLBD2, HNRNPF, PDP2, SZT2, CBS, CBFA2T2, PNP, WDR82, FKBP10, BIRC5, INCENP, PLEKHH3, PDIK1L, DDI2, ARHGAP30, KTN1,
TBC1D20, LYSET, CNOT4, MMACHC, ZBTB20, NTSR1, UBAP2, ATP5PB, EPS8, WDR6, SETD1A, HNRNPD, SYNE3, DNHD1, RBM15B, ZC3H14, NBR1, MED25, GPC1, CCDC87, RBSN, NACA, AUP1, KYAT1, LDLR,
GPRC5A, WRAP53, GATA6, TMEM53, MED6, RGL2, MSANTD7, ZNF595, HMG20A, TTC31, TP53BP2, SH3BGRL3, DOK4, STAT3, COPE, TMEM259, UBASH3B, PLK1, EGFL7, ADNP, TOPBP1, CTCF, NHEJ1, RRP12, C15orf61,
TBC1D17, STN1, RNH1, FOXJ3, SCAP, VKORC1L1, ERCC4, ADAMTSL4, NSD2, RNF126, ZNF697, TNPO2, PLOD2, RAB5C, YWHAZ, FLOT2, EIF3A, NUDT21, COL4A2, G6PC3, ATF5, ZBTB21, SGTA, NR3C1, RORC,
NOB1, HOXB5, PRKCSH, B4GALT3, CD70, ERN1, ODC1, TTBK2, AIMP1, PER1, SLC25A37, GNB1, POLR3C, NUP62, COPZ1, CYREN, HOXB8, TULP4, ZNF282, MRPL37, CAMTA2, COBL, OAS3, SLC16A3, KLF2,
EIF3H, MSX1, USP19, ICE1, SP4, KCNK3, CHPF, RANBP3, YOD1, MCOLN2, TMEM79, ALDH3A2, TMEM132A, YLPM1, FH, RRP1B, UBE2O, PSMD4, DACT3, DHX33, CCDC12, CCT3, ANKRD13B, CD151, NTHL1,
RNF10, SSRP1, ASF1B, GIPC1, ALKBH2, ATG9A, SBNO2, ENO1, RAB7A, PRCC, LTBP4, SH3BP2, NCLN, TMCC2, PREP, ASNS, EFTUD2, PRRC2B, DNAJA3, KAT5, NOC2L, GPX4, STOX2, RASL11A, WDR46,
C8orf33, VDAC1, RPS6KA4, HIVEP3, RBPJ, KDM3B, LRR1, FUCA1, USP6NL, NRSN2, PLCG1, WDR5, CRYBG3, SLC12A4, VPS37B, TLE2, KCTD2, LTK, CHSY1, EI24, NFIC, EIF6, DDX18, SUN2, RTF2,
LRRC40, PLCXD1, GRN, EXOC7, KIF14, BUD23, PPIG, SAMD4A, SLBP, SESN1, CPSF7, SMAD3, G3BP2, SRSF9, SKIC8, TRAF3, GRK6, NCOA6, IGF2BP2, MSN, STMP1, SRSF10, ARHGEF17, CDYL, EXTL3,
GBF1, SF3A1, PARD3, PLPP3, DPP7, TESK1, WNK2, LY6G5B, CLN6, NUP58, CYP1B1, AP2S1, TBL1XR1, ERC1, MRPL30, EVA1B, APTX, SNX9, LASP1, PI4KA, SNAPC3, UBIAD1, RERE, MTARC1, PSMB3,
MYBBP1A, CEP95, H4C4, TADA1, ZNF37A, SDHAF2, NPNT, UBXN6, BCL3, RTL10, BBLN, MEF2B, ZNF704, COXFA4L2, RAD9A, KIAA1191, RRP15, INPP5J, H2AC13, YIF1B, C6orf62, MGST2, AMH, DPYSL3, SLC75A1,
PTPRS, MDH2, TSC22D4, CDK12, BCAR3, RNPEP, HECW1, TMUB2, SMCR8, ZC3H12C, CMTR1, CDKN2AIP, SLC35F2, HOXB9, SH3KBP1, SCML2, NPTXR, EMC3, DNAJB6, MACO1, SURF1, FAT1, AP5M1, MATCAP2, GRAMD1B,
EVPL, SEPTIN11, TRAPPC2B, NBL1, HARS2, COX16, UBE2Z, RPS6KB2, RTN4, UCHL1, EPS8L2, TNC, MYH14, NIPA2, OGFRL1, KNSTRN, KDELR1, CTNNA1, PFKFB3, IFNGR2, OSBPL5, MED16, CNNM2, NR2F6, EXO1,
PHF21A, FLT1, TAMALIN, ENSG00000263020, PRR12, SLC25A23, HEBP2, ERBIN, TMEM179B, GUF1, AREL1, RXRA, CHD6, PDP1, ISYNA1, WDR81, ZBTB7A, KIF5C, ZBTB8B, EPHB4, ARHGEF39, GAN, BRD3, ACYP2, KIF13A,
RBM10, PLEKHA6, CSF1, KPNA4, NAA10, PMPCA, SRC, ZZEF1, CD226, ANO8, NUCB1, NR2F2, CKAP4, DYRK1A, LDB1, LNPK, TEAD3, STIL, CUEDC2, TRMT5, AGAP3, PHAF1, MDM4, MAGI1, PPM1B,
DOCK6, CTSB, DPP9, CDC25A, TACC1, ABHD12, ZNF646, FAM117B, MKI67, MYADM, MC1R, DRAXIN, FHIP1A, NFE2L1, RACGAP1, GDF15, DDX42, NFKBIB, PTGDS, TMEM115, OTUB2, AP1M2, MIS18A, CCT7, ARHGAP45,
SCAMP5, TMEM86B, TIMM44, GNGT2, DNAJC11, POLD1, RIPOR1, HYDIN, MED13L, ZNF407, TMEM101, SNTB1, DOK3, MDGA2, FOXC1, FAM171A1, MADD, ANKRD11, BECN1, HADHA, CDCA3, ADGRB2, ATP2B3, MT1E, TMEM171,
MDFI, E2F1, ARHGAP1, MDFIC, DIP2A, TUSC2, VARS1, SIRT7, FNDC3B, GADD45A, ZBTB22, SCRN1, NOP2, SLC29A1, WBP11, CSTB, TMEM50B, SEMA7A, TEX264, NME4, ITGA2, JUND, LPAR6, MRTFA, SLC15A4,
PSMB2, SUSD2, CEP68, TRAF7, TBL3, CNN2, POGZ, NHERF2, PDCD2L, ZNF574, BRPF3, PALM, MZT2B, SEC24B, THBS1, ATP5MF, TMEM63B, DHX30, MMGT1, MUTYH, SPATA2, NELFB, HLA-E, SOD1, NFYA,
PROSER3, TLCD1, RPL13A, PCNX2, ARHGAP23, UBE2I, MEN1, C1QTNF1, ZNF512B, RNF208, AP2A2, TECPR2, NOMO1, TMEM131, ASPM, OVOL3, NXPH4, RFWD3, TMED7, NCAPG2, LSM4, THEM6, ALAS1, ZNF445, HOXA9,
SOAT1, MAP3K9, ITGB1BP2, UBN1, S100A11, PRKACB, ARF1, TBKBP1, CREM, KLC2, SYT7, AKIRIN1, HDAC3, MAVS, TAF3, COL6A2, AATF, DCTN2, ZKSCAN1, CD2BP2, CNN3, PRDM16, RSL24D1, ASH1L, PRKAR1A,
IER2, ZNF787, SLC39A1, EIF3L, SERBP1, POLR2L, BCL6, IRX3, ZC3HAV1L, POLR2E, EEF1A1, NELFA, ISG15, CKAP2, PIK3R2, PPP4C, STARD4, TMEM59, MTA3, FASTKD4, APLP2, CHD5, ADRA1B, KDM4A, KRI1,
PSMC4, LPAR2, ZNRF3, PLCD3, CPEB2, NHSL3, CD99L2, POGLUT3, KLHDC4, ZNF410, COMMD4, ZNF253, KCNQ4, COX14, LYPLA2, CDCA5, NKIRAS1, KANSL3, AGRN, TMTC2, SLC12A2, USF3, CBLB, ATE1, TACC2,
BRF1, ATF7IP, SBNO1, SNX19, ZBTB10, ADI1, ELAVL1, TLNRD1, GGA1, PTK2B, ZNF275, YES1, PLPP2, CEBPB, FTH1, CIAO2B, LCLAT1, ADM2, PEDS1, RBM38, RBP1, NRG1, CHTOP, BROX, GPT2,
RCN1, MCM2, AHNAK2, ACADM, UNC45A, DLAT, TCERG1, COL12A1, AGFG1, TSC2, HIST1H3B, ARAP1, NR4A1, SNAP47, NFYC, MLLT1, TGS1, PRMT2IP, PLK3, KREMEN1, FN3KRP, EPC2, FCGBP, PKMYT1, TNPO3,
TRAF2, ANKRD13C, PLCXD2, FLII, SNRNP70, STK17A, RIOX1, MACROH2A1, TSG101, PTPRK, SVIP, NELFE, ZNF263, CTBP1, CDCA4, DNAJC8, SPSB1, HMGA2, SRPX2, PPP3CA, HELZ2, MYRF, INPP5E, BAG5, DCAF11,
GNL3L, BCL9L, PDPR, LRRC61, PAK1, B4GALNT1, SLC12A7, IRF2BPL, RPS6KB1, GLIS3, CHMP5, CTDP1, UNC5B, VMA12, FXR2, GUSB, PDHX, CHST4, CLU, RCN3, PPP2R5D, SEPTIN9, PHF12, ALDH1B1, IGLL5,
SFPQ, ARHGEF18, RAP1GAP, ATAD3B, KLHL18, PAFAH1B2, RPS6KA2, MAU2, CEP78, SPCS3, ABCC10, NSUN4, INPPL1, THUMPD3, TIMMDC1, HIF1AN, SLC35B2, TSPAN17, BCAM, PPFIA3, LSG1, EZR, TJP2, GGCX, ATG5,
RACK1, DOLPP1, ORC2, HMGCS1, ATG16L1, PYCR2, ALAD, NAPRT, CDC42EP3, HLA-B, KIFC1, DPF2, PRDM10, UBAC2, CD63, HOXB6, WWC3, RPP30, APBA2, SART3, BIRC6, POLR1D, SCD, FAM53B, ARFGAP1,
WBP1L, IL17RD, CARM1, ADIPOR1, TNS2, NFIX, CACNA1H, ANKRD52, VCF1, ZSCAN12, ABHD2, GATAD2A, HSP90B1, PTCD1, VKORC1, KLHL28, GPR157, OBSCN, RAC3, IPO11, ZNF358, B4GALT2, TMPO, HSPA5, AURKAIP1,
SARAF, ZNF121, NPAS3, HIC2, SIDT2, G3BP1, CTSD, GDI2, ZC3H7B, CDK13, MAP4, BTG2, AP1M1, ANXA6, CCNP, ATP10A, NR5A2, DNAAF5, SFSWAP, LY6K, ATXN1L, SMIM29, CDK4, KIF26A, H1-0,
UBE2H, ZGPAT, IQSEC2, SLC25A36, ZNF16, TCF4, KDM6B, CHTF18, TM9SF4, MARCHF3, SMIM38, MYO9B, RBMS2, CPSF3, PPP1R35, RNF135, HOXC6, PRSS23, POLD2, TRIM26, SLC35E1, VPS51, PTPN11, ARFGEF1, DENND4B,
ATG2A, ZC3H3, RNF41, LSM1, RNF181, FADS2, PDCL, MGA, RAB3B, CDC42SE1, PLXNA1, ALKBH5, ZNF398, WDR55, DEF8, LMNB1, ABL1, BAHD1, AMOTL1, HIVEP1, NCAPD2, MCM10, ADAR, OSBPL11, RPL28,
PAQR7, ELL, POLD3, TBC1D8, PHF20L1, RDX, TTL, DMWD, SLC1A5, PRSS8, YIPF3, SSX2IP, CHD8, MPHOSPH10, BMP1, MAFK, ZDHHC5, NPRL3, ELOC, SMARCA4, TLN1, NR1H3, ANKRD9, FGFR4, SAFB,
MANBAL, SETD1B, DCTN1, ADORA1, ATP8B1, BRD8, MUC5B, LYG1, CEBPZ, PIM1, RBX1, ADD2, FBXL3, PPP1R13L, RITA1, USP1, HDAC4, COTL1, ATG4D, SLC6A11, CDT1, DMD, CBARP, WDR11, PKN2,
MCM6, KCTD13, NR6A1, TBC1D10A, TBC1D2, ATAD3C, ERF, NOL6, CRACD, GFRA4, ZFR, SENP3, ADAM9, DHX16, PSEN1, KCNAB2, IDUA, KRT18, GMPPB, ANP32A, TRIM35, DPH3, DEDD2, NCOA1, ZNFX1,
SELENOO, SNW1, RAB8A, GABARAPL1, POMGNT1, TRAPPC12, GOLM1, TCIRG1, ADCY1, PLIN3, ZNF717, LTN1, BRMS1, DDX56, CPE, ZNF43, PTPN23, HNRNPU, LMTK2, MED24, LPL, RANBP10, PCNX1, ENSG00000286268, MISP,
SNU13, TMEM9, RABGAP1, EPHA3, NETO2, DVL3, SARNP, RAF1, LRRC58, NRL, SHANK3, ZNF562, CLSTN1, TYRO3, SH3PXD2B, FZD3, UBR2, CHMP2B, GART, ZNF236, SIPA1, GOPC, SETD3, RALGPS1, DYNLT1,
AP3D1, HOXA13, RNF121, KCNG2, BAHCC1, DLX4, SRM, DVL1, HDGFL2, STK17B, ANP32B, CPT1A, RAB11A, ATAD2, SACK1D, NMNAT2, STK4, ECSIT, SLC25A11, TFE3, IL10RB, DBN1, HES6, SLC44A1, FNBP4,
IGLL1, FBXL19, TUBG2, ZNF710, PLOD1, CHD3, CNOT3, UBALD1, DHCR24, E2F8, CENPF, RC3H1, MOGS, SPIDR, KRT7, MICOS10, GSE1, NAA50, VANGL1, CCNG1, BSG, KEAP1, PCMTD1, PRICKLE1, HMGB3,
GTF2B, SCRIB, EDEM1, GPATCH3, MRPL28, HOXC11, SLC35H1, HOXD11, ASXL2, IQGAP1, RPL4, EDARADD, HS3ST3B1, WNK4, DHX38, TICRR, TAOK2, TSPAN10, SELENOF, CDK1, TMEM145, BUB1, CDA, C8orf58, TOB1,
MAPKBP1, SCARB1, DNAJB14, SBF2, TAF7, MYO5B, NPEPPS, APP, ZNF551, CCDC85C, FOSB, TMEM63A, YIPF2, BCL2L13, H2AC12, CREBRF, RPS28, GATA2, WWTR1, SECTM1, RBM17, TM7SF3, IMMT, SOCS7, C11orf24,
ELFN2, BNIP3L, MANF, PRPS2, XRCC6, TRIM38, PATJ, ZNF506, ADARB1, PYCR3, PIEZO1, FRS2, CIAO2A, RAB12, CACTIN, DDIT3, FANCG, CSPG4, SIK3, LAMC1, C6orf120, ABHD17C, GRIN2D, TTYH3, ILF3,
SLC20A2, ABHD10, MARK2, STX16, ANKRD13D, GOLGA7, BAZ1B, DNTTIP2, ITGB4, GET4, PSMB5, PHF8, RNF138, GALNT10, GSDMD, ENSG00000254692, ESPN, ZNF580, RAD54L2, ANKS1A, CASP7, ZNF451, KPNB1, ERBB3, BCL7B,
ADCY6, CEMIP2, EEFSEC, NSMF, MEX3C, NDUFS2, KIAA1328, TAP2, ZBTB11, SPTLC2, TENT4A, FAM171A2, DPH1, CASKIN2, EXD3, TERF2, CD99, ATP5ME, MARF1, PSME1, ZNF462, ODF2, CES2, DHX36, INSIG1,
KCNS1, PTPN1, TAPBP, BTF3, DENND5A, FOXM1, BAG6, ENSG00000260272, UBC, LHX5, BLVRB, MCL1, ZNF664, KIRREL1, MYG1, AMPD2, CPOX, UBE2K, ZNF143, SAMTOR, ATG13, RAB6A, LHX4, TOB2, SPTLC1,
GLCCI1, SRSF6, SLC41A1, NEO1, NAGS, LOC114841035, ETV6, UQCRQ, MTA2, MBD6, RPP14, BTBD7, ETV5, PTPN9, GAMT, DDIT4, SMG8, TIPE1, MAPK8IP2, CD276, PPP6R1, IQGAP3, WNT6, MARK4, KHDC4,
SLC7A1, SLC71A1, PRCP, ZNF598, AHDC1, CALCOCO2, COPS5, SPPL3, CCDC117, PDE4A, MAP3K13, RBM26, TNFRSF10B, VPS37A, TPM1, ITPRIP, ANKRD46, CCNB1, PABPC4, ZNF184, CTU2, IGFBP6, SBK1, UVSSA, ZNF395,
ZNF24, PCDH1, RUSF1, ANGEL1, SRSF5, PAPSS2, MYO3A, SETDB1, IRF3, TAX1BP3, CDK5RAP2, SERPINH1, RPS11, CHD2, MRPL16, TAB2, NPRL2, APC, SCML1, AKAP12, ARFGEF3, SOD2, SACK1H, PSMD3, GOLGA5,
SREK1IP1, ARPC5L, NDUFA2, LY6E, BMP3, ZNF367, TXNDC5, IGSF9B, SLC9D1, TECR, UBE2N, VPS4A, MED26, NDE1, GNPTG, GANAB, THOP1, CEP85, MCC, ATXN7L1, AMMECR1L, ELAC2, LUC7L, TTLL12, SMTN,
FAM219A, INO80, NEURL4, GOLGA3, C5orf46, FAM32A, BTK, NPC2, PRNP, GPATCH2L, LY9, TP53I13, GNPNAT1, ARHGEF37, LARGE2, SSH2, HELZ, SCAMP3, GOLGB1, DRAP1, YTHDF1, DTL, NAV1, H2AC6, CD68,
SURF4, BACC1, PARK7, PRPF3, CBX5, PHRF1, SH3GL1, B3GALNT2, CXCL16, CAMKK2, ZBTB38, CALM1, NOTCH1, POR, ZNF652, TGFBR3, ESRRA, AR, PTP4A2, PHB2, CABLES1, PELP1, FAM193B, PASK, KHNYN,
ZDHHC3, CDC25B, LONP1, SKIC2, EIF4G1, BRWD3, PRKAA1, ADD1, NACC2, PPP1R9B, SEH1L, SNRPD2, AP4M1, CUEDC1, COMMD3-BMI1, MT-ND1, NAA40, HEG1, ZNF503, POLDIP2, ZNF518B, C19orf47, BRI3BP, CIRBP, H4C16,
MIMS1, TRAP1, HASPIN, ANO9, CLPTM1, NUP205, AJUBA, MAZ, MALT1, PEMT, DUSP9, NCOA2, QNG1, ASXL1, SYS1, SLC39A7, USP37, WDR13, FECH, SNX29, XKR8, MRPL19, ATP6V1C1, HDGF, BCL2L1,
HNRNPC, USH1C, ELMO2, ZFPL1, SPECC1, NUP88, RNF43, ITGB1, PSMD11, PDSS2, IL6ST, H3C12, PPP1R26, LCT, RAP1GAP2, TSFM, RPL35A, XPR1, SLC71A2, NUP188, VCPIP1, USP12, SREBF1, PRSS36, DCAKD,
MLH3, RABL6, CSNK1D, MVD, CBL, FEN1, SKI, GRHPR, ITPK1, BTN3A2, TASP1, RPL19, PHC2, ZMIZ2, H3C10, TMEM97, EGR1, PAPLN, NKRF, DDX41, PCGF2, PPP1R11, STYX, NRP1, RFC5,
FOXP4, PIKFYVE, MED8, UBE3C, MGAT1, BLTP3A, RGP1, PSMD1, KIFC3, SPTY2D1, PLEKHF2, USP36, CASC3, ZNF217, DUSP4, GEMIN8, PPM1D, INTS1, CRK, TRAFD1, CLIP1, MGAT5B, AKNA, DDX27, RNGTT,
TRABD, MANBA, FBXO46, PLD5, TYK2, KXD1, NEK2, YKT6, WSB1, LPCAT4, ABHD18

Targets supported by PAR-CLIP, qCLASH (112):
ACADVL, ACVR2B, AGAP1, ALG3, AMOTL2, ANKRD17, ARF6, ARL2BP, ARL8A, BAG3, CAMSAP3, CARD10, CAV1, CDC20, CDCA2, CDR2L, CLTC, CNP, CTC1, DCBLD2, DCP2, DYNC2I2, EEF1G, EGFR, EIF4B,
EIF4EBP2, EIF5A, ERLEC1, FARSA, FBRS, FSCN1, FTSJ3, GAS6, GDI1, GIGYF1, GNL3, GTF2A1, GTF2F1, HACD2, HNRNPDL, HNRNPM, IGF2R, INTS9, IPMK, IPO8, ITPKB, KANK2, KIF1C, KRT19, LETM1,
LIN7C, MAP2K7, MAST3, MDN1, MIDN, MINK1, MLLT6, MSH2, MT-CO1, MT-CO3, MT-ND4, MTSS2, NCAPH, NIBAN2, NOTCH2, NUAK2, NUP210, NXF1, PATL1, PFAS, PGAP6, PIP4K2B, PKD1, POLE, PPIB,
PSAP, RAB1B, RAPGEF2, RBCK1, RBFOX2, RETREG3, RNF217, RPS3, RPS6, RRP36, SECISBP2L, SLC19A2, SMC1A, SSH1, STIP1, TATDN2, TET3, TGM2, TIMP2, TK1, TKT, TRAPPC1, TUBB4B, UBALD2, UBQLN2,
UNC119B, VASP, VPS72, WDR26, WNT7B, YBX1, ZC3H4, ZFP36, ZFP36L1, ZFP91, ZNF746, ZRANB1

Targets supported by qCLASH (163):
UQCRFS1, SF3B4, ENSG00000267748, PSMD8, TRPC4AP, ASL, EEA1, HDAC1, SENP2, VAT1L, TBC1D12, NAA30, ENSG00000258728, RAB3GAP1, ZMAT2, DCUN1D4, DGCR6L, GABARAP, RTCB, DCLRE1C, BMF, MED13, SIK1, NOL9, TOR1B,
PUF60, SLC35F5, ATP5IF1, RHOBTB3, H1-4, CBX4, CAND1, REXO4, CCDC85B, RNPS1, TWF1, PICALM, TTC9, HSPA1A, RPS2, TACSTD2, RPS17, PIP4K2A, H2BC9, ZNF346, MT-ATP8, HSPA1B, TPT1, NOP14, ARL4C,
DUSP1, HNRNPA1, SRP72, CORO7, FTL, SNRPB, PRP4K, COG1, DEPDC1B, ENSG00000288725, ENSG00000285130, ENSA, IGSF9, SMYD5, ERGIC1, TRIM25, KRT81, RAD51C, CDS1, H2BC5, PLLP, MT-ND2, YAP1, MYSM1, DDX46,
OTULIN, POLR2D, HTATIP2, NDUFA10, CRTAP, CHCHD2, RAB11FIP2, ICMT, TOP1, MAGEF1, H2BC11, UQCRB, RPL8, PFN1, MNT, ZDHHC12, STC2, ENSG00000262526, GALK1, SARS1, VPS41, ICAM1, RPL10A, EEF1B2, HIC1,
PDS5A, MSH3, ZNF608, SMO, INTS15, MRPL34, RCHY1, TM9SF3, GYS1, TMEM135, HEATR1, STOX1, ITGB3, MIF, FUS, TNFRSF18, PAIP1, MTMR12, RUMY3, LRRC47, DENND11, PAX5, MT-ATP6, LYZ, AKAP8,
SELENOS, SEC61A2, SDHC, TYW5, SYNC, TMEM256-PLSCR3, SHISA2, SAP30BP, SAMD10, EDF1, REEP3, UBL4A, PPFIA1, CPPED1, UBTF, BLOC1S5, ZC3H6, HNF1B, TRIM28, TMEM250, IDE, MT-CYB, EEF1AKMT4, PGAM1, DBNL,
TRNP1, SCCPDH, POLE3, RPL37A, RTL8C, LAMB1, ECPAS, ACSF3, AFAP1L2, ARHGEF7, UCHL5, MRPL58, HUS1
